# GSK2286295

Organism: Homo sapiens
Source: Probes & Drugs

Targets (14):
- PIK3CA (phosphatidylinositol-4,5-bisphosphate 3-kinase catalytic subunit alpha): biochemical pActivity 6.3
- GAK (cyclin G associated kinase): inhibitor; biochemical pActivity 5.95
- EPHA5 (EPH receptor A5): inhibitor; biochemical pActivity 5.87
- PIK3CG (phosphatidylinositol-4,5-bisphosphate 3-kinase catalytic subunit gamma): biochemical pActivity 5.89
- PIK3CB (phosphatidylinositol-4,5-bisphosphate 3-kinase catalytic subunit beta): inhibitor; biochemical pActivity 7.66; cellular pActivity 6.96
- ERCC2 (ERCC excision repair 2, TFIIH core complex helicase subunit): inhibitor; biochemical pActivity 6.16
- FER (FER tyrosine kinase): inhibitor; biochemical pActivity 5.95
- CDK7 (cyclin dependent kinase 7): inhibitor; biochemical pActivity 6.03
- EPHB4 (EPH receptor B4): inhibitor; biochemical pActivity 5.91
- GSK3A (glycogen synthase kinase 3 alpha): inhibitor; biochemical pActivity 5.91
- TNK1 (tyrosine kinase non receptor 1): inhibitor; biochemical pActivity 6.13
- PIK3CD (phosphatidylinositol-4,5-bisphosphate 3-kinase catalytic subunit delta): biochemical pActivity 7.8
- PIK3C3 (phosphatidylinositol 3-kinase catalytic subunit type 3): inhibitor; biochemical pActivity 6.26
- TNK2 (tyrosine kinase non receptor 2): inhibitor; biochemical pActivity 6.09
